positive regulation of cell development
Rattus norvegicus, Gene Ontology annotations

Any process that increases the rate, frequency or extent of the progression of the cell over time, from its formation to the mature structure. Cell development does not include the steps involved in committing a cell to a specific fate.

Identifier: GO:0010720
Parent terms: is a positive regulation of cell differentiation; is a regulation of cell development
Regulates: positively regulates cell development
Child terms with annotated genes: positive regulation of cell morphogenesis (70); positive regulation of skeletal muscle fiber development (8); positive regulation of neurogenesis (321); positive regulation of cardiac muscle fiber development (1); positive regulation of oocyte development (3); positive regulation of endothelial cell development (9); positive regulation of chondrocyte development (1); positive regulation of cell maturation (15); positive regulation of hemopoiesis (204); positive regulation of establishment of Sertoli cell barrier (3); positive regulation of intestinal epithelial cell development (1); positive regulation of type B pancreatic cell development (2)
Aspect: biological process
Further genes annotated only to more specific terms: 539
Evidence codes: IEA electronic annotation; ISO sequence orthology

Genes annotated directly (2):
- Hoxa11 (homeobox A11): acts upstream of or within, ISO
- Hoxd11 (homeobox D11): acts upstream of or within, ISO

Genes annotated directly: involved in, IEA (4):
Ihh, Notch1, Shh, Il34
